Organism: Gallus gallus
Source: Gene Ontology annotations
Aspect: biological process
Evidence codes: IEA electronic annotation; IMP mutant phenotype; ISS sequence or structural similarity

Genes annotated directly (5):
- OSR1 (odd-skipped related transciption factor 1): involved in, IEA
- TBX3 (T-box transcription factor 3): involved in, IEA; ISS
- WNT2B (Wnt family member 2B): involved in, IMP PMID:11290326
- TBX5 (T-box 5): involved in, IMP PMID:12736216; IEA; ISS
- CACNA1C (calcium voltage-gated channel subunit alpha1 C): involved in, IEA

GO term: embryonic forelimb morphogenesis
The process, occurring in the embryo, by which the anatomical structures of the forelimb are generated and organized. The forelimbs are the front limbs of an animal, e.g. the arms of a human.
Identifier: GO:0035115
Parent terms: is a embryonic limb morphogenesis; is a forelimb morphogenesis
